Organism: Mus musculus
Source: MSigDB 2026.2.Mm, GO biological process

Members (7):
Dcp1a, Cnot4, Dcp1b, Edc3, Zfp36l1, Edc4, Zfp36

Set: GOBP_NUCLEAR_TRANSCRIBED_MRNA_CATABOLIC_PROCESS_DEADENYLATION_INDEPENDENT_DECAY
nuclear-transcribed mRNA catabolic process, deadenylation-independent decay
Exact source: GO:0031086
